# water-soluble vitamin metabolic process (GO:0006767)

Organism: Caenorhabditis elegans
Source: WormEnrichr library Coexpression Predicted GO Biological Process 2018
Set type: genes predicted for the term from their co-expression with genes already linked to it

Genes (171):
acl-3, agt-1, aos-1, ari-1.4, arx-5, arx-7, atg-3, B0336.13, bath-41, blos-4, C01G10.7, C07H6.2, C47G2.3, capa-1, ccnk-1, cfap-20, ciao-1, cnc-2, coq-3, coq-4, cox-17, csn-5, cup-2, cyn-13, cyn-3,
cyn-9, daf-41, ddp-1, did-2, djr-1.1, dxbp-1, dyf-3, emr-1, eri-3, exos-9, F29A7.6, F35H10.5, F37F2.2, F40A3.3, F40F8.1, F44E2.6, F52C12.2, fath-1, flp-11, flp-12, flp-18, flp-9, gcy-19, gtf-2H4, hda-10,
his-74, idi-1, ife-1, ife-5, ilys-2, iscu-1, JC8.4, K07E8.7, lim-6, lin-52, lmtr-2, lpd-8, lsm-4, lsm-5, lsm-6, M02B7.2, mai-2, mals-1, mcp-1, mpk-2, mrpl-20, mrpl-55, mrpl-58, mrps-11, mrps-16,
mtl-2, mutd-1, mxl-2, nape-1, ndab-1, ndua-7, nduv-2, nlp-12, nlp-2, nlp-27, npp-18, npp-20, nxt-1, pas-1, pas-6, pbs-1, pbs-2, pbs-4, pbs-5, pbs-7, pfn-1, pnc-1, popl-4, pos-1, prdx-6,
prx-19, psf-1, psf-2, pvf-1, R02D3.8, R12E2.13, rab-19, rab-30, rab-39, ral-1, ran-4, rheb-1, rnf-113, rnf-5, romo-1, rpc-11, rpl-22, rpl-34, rpl-38, rps-16, rps-19, rsp-5, sdhd-1, set-29, sid-2,
snr-5, sod-1, spp-1, sra-14, such-1, sucl-2, sup-9, syx-4, szy-2, T09F3.5, T13F2.2, tac-1, taf-13, taf-6.1, tbcc-1, tdpt-1, thn-1, timm-23, tin-10, tomm-20, top-3A, tpk-1, tppp-1, trx-4, tsen-34,
twk-10, ubc-14, ubc-9, ubq-2, vps-2, vps-22, vps-29, W04C9.2, xpb-1, Y116A8C.30, Y39B6A.3, Y39B6A.34, Y48E1C.2, Y49F6B.9, Y54G2A.18, Y57E12AL.6, Y57G11C.33, Y71H2AM.12, Y74C10AL.2, ZK632.12, znf-593
